Organism: Macaca mulatta
Source: Gene Ontology annotations
Aspect: cellular component
Evidence codes: IEA electronic annotation

Genes annotated directly: located in, IEA (72):
- TINAG (tubulointerstitial nephritis antigen)
- VWA2 (von Willebrand factor A domain containing 2)
- VIT (vitrin)
- VWCE (von Willebrand factor C and EGF domains)
- VWA1 (von Willebrand factor A domain containing 1)
- FGL2 (fibrinogen like 2)
- MFAP5 (microfibril associated protein 5)
- SLIT1 (slit guidance ligand 1)
- CCN4 (cellular communication network factor 4)
- PXDN (peroxidasin)
- MMRN2 (multimerin 2)
- CCN6 (cellular communication network factor 6)
- CILP (cartilage intermediate layer protein)
- TBCEL (tubulin folding cofactor E like)
- ZP1 (zona pellucida glycoprotein 1)
- CCN5 (cellular communication network factor 5)
- RSPO4 (R-spondin 4)
- EDIL3 (EGF like repeats and discoidin domains 3)
- ECM1 (extracellular matrix protein 1)
- DMP1 (dentin matrix acidic phosphoprotein 1)
- PCOLCE (procollagen C-endopeptidase enhancer)
- CILP2 (cartilage intermediate layer protein 2)
- EGFLAM (EGF like, fibronectin type III and laminin G domains)
- FBN1 (fibrillin 1)
- OTOG (otogelin)
- RSPO1 (R-spondin 1)
- LGI3 (leucine rich repeat LGI family member 3)
- SPON1 (spondin 1)
- GAS6 (growth arrest specific 6)
- LGI1 (leucine rich glioma inactivated 1)
- POSTN (periostin)
- COCH (cochlin)
- TECTB (tectorin beta)
- MFAP4 (microfibril associated protein 4)
- SVEP1 (sushi, von Willebrand factor type A, EGF and pentraxin domain containing 1)
- CCN2 (cellular communication network factor 2)
- MMRN1 (multimerin 1)
- SLIT2 (slit guidance ligand 2)
- RSPO2 (R-spondin 2)
- FBLN1 (fibulin 1)
- HMCN1 (hemicentin 1)
- TSPEAR (thrombospondin type laminin G domain and EAR repeats)
- SMOC1 (SPARC related modular calcium binding 1)
- SNED1 (sushi, nidogen and EGF like domains 1)
- TINAGL1 (tubulointerstitial nephritis antigen like 1)
- SMOC2 (SPARC related modular calcium binding 2)
- SRPX (sushi repeat containing protein X-linked)
- CCN3 (cellular communication network factor 3)
- ZP4 (zona pellucida glycoprotein 4)
- ANOS1 (anosmin 1)
- IGFBP6 (insulin like growth factor binding protein 6)
- IGFBP7 (insulin like growth factor binding protein 7)
- SLIT3 (slit guidance ligand 3)
- HMCN2 (hemicentin 2)
- CCN1 (cellular communication network factor 1)
- BMPER (BMP binding endothelial regulator)
- VWF (von Willebrand factor)
- VWA5A (von Willebrand factor A domain containing 5A)
- RSPO3 (R-spondin 3)
- CRIM1 (cysteine rich transmembrane BMP regulator 1)
- LTBP1 (latent transforming growth factor beta binding protein 1)
- LGI4 (leucine rich repeat LGI family member 4)
- MFAP2 (microfibril associated protein 2)
- AEBP1 (AE binding protein 1)
- IGFBPL1 (insulin like growth factor binding protein like 1)
- PCOLCE2 (procollagen C-endopeptidase enhancer 2)
- FBN3 (fibrillin 3)
- SERINC2 (serine incorporator 2)
- CRELD1 (cysteine rich with EGF like domains 1)
- LGI2 (leucine rich repeat LGI family member 2)
- VWA7 (von Willebrand factor A domain containing 7)
- OIT3 (oncoprotein induced transcript 3)

Further genes annotated to more specific terms (40):
- ADAMTSL4 (ADAMTS like 4)
- CFL1 (cofilin 1)
- COL16A1 (collagen type XVI alpha 1 chain)
- COL6A1 (collagen type VI alpha 1 chain)
- COL6A2 (collagen type VI alpha 2 chain)
- COMP (cartilage oligomeric matrix protein)
- EFEMP1 (EGF containing fibulin extracellular matrix protein 1)
- EFEMP2 (EGF containing fibulin extracellular matrix protein 2)
- ELN (elastin)
- EMILIN1 (elastin microfibril interfacer 1)
- EMILIN2 (elastin microfibril interfacer 2)
- EMILIN3 (elastin microfibril interfacer 3)
- FBLN2 (fibulin 2)
- FBLN5 (fibulin 5)
- FBN2 (fibrillin 2)
- HSPG2 (heparan sulfate proteoglycan 2)
- LOX (lysyl oxidase)
- LOXL1 (lysyl oxidase like 1)
- LOXL2 (lysyl oxidase like 2)
- LOXL3 (lysyl oxidase like 3)
- LOXL4 (lysyl oxidase like 4)
- LTBP2 (latent transforming growth factor beta binding protein 2)
- LTBP3 (latent transforming growth factor beta binding protein 3)
- LTBP4 (latent transforming growth factor beta binding protein 4)
- MATN1 (matrilin 1)
- MATN2 (matrilin 2)
- MATN3 (matrilin 3)
- MATN4 (matrilin 4)
- MFAP1 (microfibril associated protein 1)
- TGFBI (transforming growth factor beta induced)
- THBS1 (thrombospondin 1)
- THBS2 (thrombospondin 2)
- THBS3 (thrombospondin 3)
- THBS4 (thrombospondin 4)
- THSD4 (thrombospondin type 1 domain containing 4)
- TMEM87B (transmembrane protein 87B)
- TNC (tenascin C)
- TNN (tenascin N)
- TNR (tenascin R)
- TNXB (tenascin XB)

GO term: non-collagenous component of interstitial matrix
The non-collagenous component of interstitial extracellular matrices, including glycoprotein like fibronectin and elastin.
Identifier: GO:0140149
Parent terms: is a external encapsulating structure; part of solid phase of interstitial matrix
Child terms with annotated genes: elastic fiber (34); tenascin complex (4); matrilin complex (4); thrombospondin complex (5)
